Malignant melanoma of eye
Homo sapiens, DisGeNET, all sources

UMLS: C0558356
Class: Neoplastic Process

Score below 0.1, mostly text-mined (38):
BAP1, CDKN2A, BRCA2, BIRC3, ASAH1, BRAF, CD80, CTLA4, CYP24A1, CYP27B1, GNAQ, KDR, KIT, MC1R, NRAS, SERPINF1, ABCB1, SDHD, SOX3, VEGFA, MAGI2, WDR1, PDCD6IP, PDCD6, ABI2,
TBC1D9, ARL6IP1, PHPT1, CD274, LINC00328, YTHDF1, PNPLA2, CD177, HINT2, ACTRT1, DAB2IP, HYCC1, LOC110806263
